# L-histidine transmembrane export from vacuole

Organism: Bos taurus
Source: Gene Ontology annotations
Aspect: biological process
Evidence codes: IEA electronic annotation

The directed movement of L-histidine out of the vacuole, across the vacuolar membrane.

Genes annotated directly (1):
- SLC15A4 (solute carrier family 15 member 4): involved in, IEA

Identifier: GO:0089708
Parent terms: is a amino acid transmembrane export from vacuole; is a L-histidine transmembrane transport; is a L-histidine transport; is a basic amino acid transmembrane transport
